Organism: Homo sapiens
Source: Human Phenotype Ontology gene annotations

Genes with this phenotype in their diseases (37):
- ALMS1 (ALMS1 centrosome and basal body associated protein): Alström syndrome (ORPHA:64, occasional)
- ARVCF (ARVCF delta catenin family member): 22q11.2 deletion syndrome (ORPHA:567, occasional)
- BLM (BLM RecQ like helicase): Bloom syndrome (ORPHA:125, occasional)
- CARMIL2 (capping protein regulator and myosin 1 linker 2): severe combined immunodeficiency due to CARMIL2 deficiency (OMIM:618131, 2/4)
- COMT (catechol-O-methyltransferase): 22q11.2 deletion syndrome (ORPHA:567, occasional)
- CTLA4 (cytotoxic T-lymphocyte associated protein 4): Granulomatosis with polyangiitis (ORPHA:900, frequent)
- CYBA (cytochrome b-245 alpha chain): Chronic granulomatous disease (ORPHA:379, very frequent)
- CYBB (cytochrome b-245 beta chain): Chronic granulomatous disease (ORPHA:379, very frequent)
- CYBC1 (cytochrome b-245 chaperone 1): Chronic granulomatous disease (ORPHA:379, very frequent)
- DNAAF4 (dynein axonemal assembly factor 4): primary ciliary dyskinesia 25 (OMIM:615482, 3/12)
- GLA (galactosidase alpha): Fabry disease (ORPHA:324, occasional)
- GP1BB (glycoprotein Ib platelet subunit beta): 22q11.2 deletion syndrome (ORPHA:567, occasional)
- HIRA (histone cell cycle regulator): 22q11.2 deletion syndrome (ORPHA:567, occasional)
- HLA-DPA1 (major histocompatibility complex, class II, DP alpha 1): Granulomatosis with polyangiitis (ORPHA:900, frequent)
- HLA-DPB1 (major histocompatibility complex, class II, DP beta 1): Granulomatosis with polyangiitis (ORPHA:900, frequent)
- HMOX1 (heme oxygenase 1): chronic obstructive pulmonary disease (OMIM:606963)
- JMJD1C (jumonji domain containing 1C): 22q11.2 deletion syndrome (ORPHA:567, occasional)
- MCIDAS (multiciliate differentiation and DNA synthesis associated cell cycle protein): ciliary dyskinesia, primary, 42 (OMIM:618695)
- MPEG1 (macrophage expressed 1): immunodeficiency 77 (OMIM:619223, 1/4)
- NCF1 (neutrophil cytosolic factor 1): Chronic granulomatous disease (ORPHA:379, very frequent)
- NCF2 (neutrophil cytosolic factor 2): Chronic granulomatous disease (ORPHA:379, very frequent)
- NCF4 (neutrophil cytosolic factor 4): Chronic granulomatous disease (ORPHA:379, very frequent)
- NFKB1 (nuclear factor kappa B subunit 1): immunodeficiency, common variable, 12 (OMIM:616576, 4/20)
- PRTN3 (proteinase 3): Granulomatosis with polyangiitis (ORPHA:900, frequent)
- PTPN22 (protein tyrosine phosphatase non-receptor type 22): Granulomatosis with polyangiitis (ORPHA:900, frequent)
- RAC2 (Rac family small GTPase 2): immunodeficiency 73b with defective neutrophil chemotaxis and lymphopenia (OMIM:618986, 1/1)
- RREB1 (ras responsive element binding protein 1): 22q11.2 deletion syndrome (ORPHA:567, occasional)
- RSPH1 (radial spoke head component 1): primary ciliary dyskinesia 24 (OMIM:615481, 3/12)
- RSPH3 (radial spoke head 3): primary ciliary dyskinesia 32 (OMIM:616481, 1/5)
- RSPH9 (radial spoke head component 9): primary ciliary dyskinesia 12 (OMIM:612650, 3/12)
- SEC24C (SEC24 homolog C, COPII component): 22q11.2 deletion syndrome (ORPHA:567, occasional)
- SERPINA1 (serpin family A member 1): alpha 1-antitrypsin deficiency (OMIM:613490); Alpha-1-antitrypsin deficiency (ORPHA:60, occasional)
- SOX17 (SRY-box transcription factor 17): primary pulmonary hypertension 7 (OMIM:621248, 1/1)
- TBX1 (T-box transcription factor 1): 22q11.2 deletion syndrome (ORPHA:567, occasional); DiGeorge syndrome (OMIM:188400, 6/78)
- THSD4 (thrombospondin type 1 domain containing 4): aortic aneurysm, familial thoracic 12 (OMIM:619825, 1/8)
- UFD1 (ubiquitin recognition factor in ER associated degradation 1): 22q11.2 deletion syndrome (ORPHA:567, occasional)
- WAS (WASP actin nucleation promoting factor): Wiskott-Aldrich syndrome (ORPHA:906, very frequent)

Phenotype: Chronic pulmonary obstruction
An anomaly that is characterized progressive airflow obstruction that is only partly reversible, inflammation in the airways, and systemic effects or comorbities.
Identifier: HP:0006510
Synonyms: Chronic obstructive pulmonary disease; COPD
Parent terms: is a Airway obstruction
